Organism: Mus musculus
Source: miEAA, miRTarBase mature

microRNAs (5):
mmu-miR-3110-3p mmu-miR-466f-3p mmu-miR-466q mmu-miR-467f mmu-miR-669c-3p

microRNA set: Kcnb1
